# CDX2 (caudal type homeobox 2)

Organism: Homo sapiens
Source: ChEA3 tissue library, heart
Content: genes co-expressed with the factor in samples of this tissue

Co-expressed genes (300):
SHH, URAD, SMIM24, EMX1, SP5, C2orf72, AMN, PCDHB5, STMN2, SOWAHA, DIO3, NTS, GSTA2, KANK4, RBP1, PRR15L, ANP32B, EPCAM, GSC, BNIP5, CAPN6, SLC39A5, F2RL1, OCIAD2, GSTA1,
MNX1, TNFSF15, GJB1, NEU1, CDKN1C, NODAL, LRATD1, PDX1, SPINT2, TMPRSS11E, SPINT1, SLC44A4, ST14, RPL36, LIMD2, PKP3, CORO2A, MMP9, NKX6-1, TMEM215, ZIC2, CDH1, KCNF1, ARID3A, NECTIN4,
UNC93A, WNT7B, C1orf116, MIXL1, EVX1, C19orf33, SDR16C5, HNRNPA0, ENPP7, FXYD3, MYO5B, ATP8A2, CER1, LZTS1, EPS8L1, TFAP2B, NOTUM, NKAIN4, FGB, CPA2, TDO2, TBXT, RPL41, SFRP2, UPK3A,
RPL14, MSGN1, DLL3, LAMC3, HMX1, GRP, VTCN1, RBP2, DKK4, RPL22, RP11-3L10.3, MAGEL2, VGLL1, ATP12A, TTR, FGG, FGF17, KLK6, HDAC2, PCDHA12, LTB, EPS8L3, WNT3A, APOA4, GABRP,
RPL27A, A1CF, TNS4, GAL, PTCHD1, KHSRP, LHX1, NPW, ERP27, RPL37, DLX2, RPL10, RBP4, ARG2, PKIB, SLC5A12, LRFN2, ERP29, SHISAL2B, TBX6, HPDL, GPR87, RPL35A, RPS21, CYP2W1,
DPP10, CENPW, HOXB8, EOMES, RPS2, SSXP10, RPL36A, MDFI, CNTFR, PNLIPRP2, CLDN7, KLF2P1, TBCA, CCT4, PHYHIPL, SEZ6L2, ARHGAP40, HNF4A, SOWAHB, TUBB2B, UBA52, MEP1A, AKR1D1, USH1C, CAMSAP3,
QPRT, NELL1, XAGE2, TMEM92, RPS29, DLK1, CDX1, CRMP1, SYT4, MED15P9, SNRPF, PCDHA10, CHGA, FAM3B, CLUL1, MEPE, SLC25A13, MEX3D, GNRH2, SERPINE3, AC010970.2, CXCL14, SERPINB9, CDCA4, DLX3,
F7, DUSP4, ANGPTL6, RPL38, RPL31, TPT1, SPINK1, KCNH8, ABT1, ZNF395, NR1H4, LSM6, GNG4, GLIPR1L1, RPL15, RPL34, PCDHB2, SLC2A1, SUMO2, EPSTI1, ATP7B, RPS27A, SNRPD1, SLC6A15, OLFML3,
EIF3F, VIL1, RPS19, GALNT14, RPS20, MIR9-1HG, RPS3, RPS28, LAMC2, RPL28, TRMT112, RPLP1, EGFL6, RPS23, MESP2, CPZ, BCL11B, CFAP90, DMRT1, FMO1, RAB38, CDC42BPG, CFDP1, RPS15A, EEIG1,
CDX4, PHOX2A, WNT6, GPR143, PARD6G, RPS2P7, TXNDC17, S100A14, ERBB3, SNRPB2, TMEM207, NMBR, PDPN, WNT16, NSA2, GAPDHP37, HNRNPF, TMPRSS2, FBXO2, RPS17, MSX1, PRSS8, LRRC1, SELENOH, RPS6,
KREMEN2, AGR3, EPPK1, BAIAP3, ISX, PITX1, PLEKHG6, VSIG10L, MYO1A, CAPG, FOXQ1, PTPRF, DMRT3, SLC19A1, MESP1, SAMD14, TCF7, ESRP2, SUPT3H, DLX4, LSR, CYP26A1, NF1P8, EIF3H, TMEM37,
RPL7, GGT1, ABRACL, PHLDA2, SLC30A8, RPL18A, TAGLN3, TPD52, GRIN2D, ZNF165, FGA, GID8, RPS14, CA2, PRAC1, BLOC1S4, RBBP8NL, ACTG1, HMGB1P5, EEF1A1, SNAI1, B3GNT3, B4GALNT4, SC22CB-1E7.1, CMTM7
